# PMC6520398-41467 2019 10148 MOESM11 ESM.xls-FigS1a-TP53 TP53

Organism: Homo sapiens
Source: Enrichr library Rummagene transcription factors
Set type: gene sets mined from supplementary tables of open-access papers
Resource: https://rummagene.com/

Genes (1660):
AAK1, ABCA3, ABCC3, ABCC4, ABI1, ABL1, ABL2, ACACA, ACACB, ACKR3, ACOXL, ACSL6, ACVR1, ACVR1B, ACVR1C, ACVR2A, ACVR2B, ACVRL1, ADAM10, ADAM12, ADAM17, ADAM18, ADAM22, ADAM28, ADAM29,
ADAM32, ADAMTS18, ADAMTS19, ADAMTS2, ADAMTS20, ADAMTSL3, ADARB2, ADCK1, ADCK2, ADCK5, ADGRB1, ADGRB3, ADGRG4, ADHFE1, ADK, AFDN, AFF1, AFF3, AFF4, AGAP2, AIFM1, AIFM3, AKAP12, AKAP4, AKAP6,
AKAP9, AKT1, AKT2, AKT3, ALDH7A1, ALK, ALPK1, ALPK2, ALPK3, ALS2, AMER1, AMHR2, AMZ2, ANAPC5, ANGPTL4, ANKK1, APAF1, APBB1IP, APC, AR, ARAF, ARFGEF1, ARHGAP26, ARHGAP29, ARHGDIB,
ARHGEF10, ARHGEF12, ARHGEF7, ARID1A, ARNT, ASH2L, ASPH, ASPSCR1, ASTN1, ATF1, ATF2, ATIC, ATM, ATP10A, ATP11A, ATP13A5, ATP8B1, ATR, ATRX, AURKA, AURKB, AURKC, AXIN1, AXIN2, AXL,
B3GALT6, BAD, BAG4, BAG6, BAK1, BAP1, BAX, BBC3, BCAR1, BCKDK, BCL10, BCL11A, BCL11B, BCL2, BCL2A1, BCL2L1, BCL2L11, BCL2L2, BCL3, BCL6, BCL7A, BCL9, BCR, BGLAP, BICRA,
BID, BIK, BIRC2, BIRC3, BIRC5, BIRC6, BIRC8, BLK, BLM, BLNK, BMF, BMI1, BMP2K, BMP4, BMPR1A, BMPR1B, BMPR2, BMX, BNIP3, BOK, BRAF, BRCA1, BRCA2, BRCC3, BRD2,
BRD3, BRD4, BRDT, BRF2, BRIP1, BRSK1, BRSK2, BTG1, BTK, BTRC, BUB1, BUB1B, BUB1B-PAK6, C1QTNF12, C8orf44-SGK3, CACNA1F, CACNB2, CAD, CAMK1, CAMK1D, CAMK1G, CAMK2A, CAMK2B, CAMK2D, CAMK2G,
CAMK4, CAMKK1, CAMKK2, CAMKV, CARD10, CARD11, CARD14, CARD9, CARS1, CASK, CASP1, CASP2, CASP3, CASP4, CASP5, CASP6, CASP7, CASP8, CASP9, CATSPERB, CBFA2T3, CBFB, CBL, CCDC170, CCDC50,
CCDC6, CCL18, CCL3, CCL3L1, CCL3L3, CCL4, CCL4L1, CCL4L2, CCL5, CCNA1, CCNA2, CCNB1, CCNB1IP1, CCND1, CCND2, CCND3, CCNE1, CCNG1, CCNT1, CCR1, CCR4, CCR5, CD160, CD40, CD40LG,
CD44, CD79A, CD79B, CDC25A, CDC25C, CDC34, CDC42, CDC42BPA, CDC42BPB, CDC42BPG, CDC5L, CDC7, CDC73, CDH1, CDH11, CDH2, CDH3, CDK1, CDK10, CDK11A, CDK11B, CDK12, CDK13, CDK14, CDK15,
CDK16, CDK17, CDK18, CDK19, CDK2, CDK20, CDK3, CDK4, CDK5, CDK6, CDK7, CDK8, CDK9, CDKL1, CDKL2, CDKL3, CDKL4, CDKL5, CDKN1A, CDKN1B, CDKN2A, CDKN2B, CDKN2C, CDKN2D, CDX2,
CEBPA, CEP43, CERT1, CFI, CHD1, CHD5, CHD8, CHD9, CHEK1, CHEK2, CHIC2, CHL1, CHN1, CHRNA3, CHRNA5, CHRNB4, CHUK, CIC, CIITA, CILK1, CIT, CLK1, CLK2, CLK3, CLK4,
CLP1, CLPTM1, CLPTM1L, CLTC, CNBP, CNTN1, CNTN5, CNTN6, CNTRL, COL14A1, COL18A1, COL1A1, COL3A1, COMMD3-BMI1, COPS5, COQ8A, COQ8B, COX6C, CPNE5, CREB1, CREB3L2, CREBBP, CRKL, CRP, CRTC1,
CRYBG1, CSF1R, CSF2, CSF3, CSF3R, CSH1, CSH2, CSHL1, CSK, CSMD3, CSNK1A1, CSNK1D, CSNK1E, CSNK1G1, CSNK1G2, CSNK1G3, CSNK2A1, CSNK2A2, CSNK2A3, CSPG4, CSPP1, CTBP1, CTBP2, CTDSPL, CTLA4,
CTNNA2, CTNNB1, CTSL, CTSS, CTSV, CTTN, CUBN, CXCL10, CXCL12, CXCL9, CXCR1, CXCR2, CXCR4, CYB5R4, CYCS, CYFIP1, CYLD, CYP17A1, CYP19A1, CYP1A2, CYP1B1, CYP24A1, CYP27B1, CYP2B6, CYSLTR2,
DAB1, DACH1, DAPK1, DAPK2, DAPK3, DAXX, DBF4, DBN1, DCLK1, DCLK2, DCLK3, DDB2, DDIT3, DDR1, DDR2, DDX1, DDX10, DDX6, DEK, DFFA, DFFB, DGKB, DGKG, DHFR, DHFR2,
DIABLO, DICER1, DIP2C, DKK1, DLC1, DLL1, DLL4, DMPK, DNAH8, DNMT1, DNMT3B, DOCK3, DPYD, DRD2, DST, DSTYK, DTX1, DUSP6, DVL1, DVL1P1, DYRK1A, DYRK1B, DYRK2, DYRK3, DYRK4,
E2F1, ECM1, EDN1, EDNRA, EDNRB, EEF1D, EEF2K, EGF, EGFR, EHBP1, EIF2AK1, EIF2AK2, EIF2AK3, EIF2AK4, EIF2B5, EIF2S1, EIF3A, EIF3H, EIF4A1, EIF4A2, EIF4B, EIF4E, EIF4EBP1, EIF4G1, EIF5A,
EIF5A2, EIF5AL1, ELAVL1, ELF4, ELK1, ELL, ELN, EML4, ENHO, EP300, EPHA1, EPHA10, EPHA2, EPHA3, EPHA4, EPHA5, EPHA6, EPHA7, EPHA8, EPHB1, EPHB2, EPHB3, EPHB4, EPHB6, EPO,
EPS15, ERBB2, ERBB3, ERBB4, ERC1, ERCC2, ERCC3, ERCC4, ERCC5, ERCC6, ERG, ERLIN2, ERN1, ERN2, ESR1, ESR2, ETV1, ETV4, ETV5, ETV6, EWSR1, EXT1, EXT2, F12, F8,
FADD, FANCA, FANCB, FANCC, FANCD2, FANCE, FANCF, FANCG, FANCI, FANCL, FANCM, FAS, FASLG, FASN, FASTK, FBLN5, FBN1, FBN2, FBXO43, FBXW7, FCGR2A, FCGR2B, FCGR2C, FER, FES,
FEV, FFAR2, FGF1, FGF19, FGF2, FGF20, FGF4, FGFR1, FGFR2, FGFR3, FGFR4, FGR, FH, FHIT, FIP1L1, FKBP1A, FKBP1C, FLCN, FLI1, FLNA, FLNB, FLNC, FLT1, FLT3, FLT4,
FMN2, FMO4, FN1, FNBP1, FNTA, FOS, FOXE1, FOXO1, FOXO3, FOXO4, FOXP1, FPGT-TNNI3K, FRAT1, FRK, FRS2, FSCB, FSTL3, FURIN, FUS, FYN, FZD1, GAB1, GADD45A, GAK, GAS7,
GATA1, GATA2, GCK, GCNT2, GH1, GH2, GHR, GLG1, GLI1, GLI2, GLI3, GLYAT, GMPS, GNAQ, GNAS, GNRH1, GOLGA5, GOLPH3, GOPC, GPC3, GPHN, GPR119, GPR141, GPR183, GPR87,
GRAMD1B, GRB2, GRB7, GRIA3, GRIK1, GRIN2A, GRIN2B, GRK1, GRK2, GRK3, GRK4, GRK5, GRK6, GSDME, GSK3A, GSK3B, GTSE1, GUCY1A2, GUCY2C, GUCY2D, GUCY2F, HAPLN1, HASPIN, HBB, HBD,
HCK, HDAC1, HDAC2, HDAC3, HDAC4, HDAC6, HDAC8, HDLBP, HECW1, HEPH, HERC2, HGF, HIF1A, HIP1, HIPK1, HIPK2, HIPK3, HIPK4, HLF, HMGA1, HMGA2, HMMR, HNF1A, HNF1B, HNRNPA2B1,
HNRNPH1, HORMAD1, HOXA11, HOXA13, HOXA9, HOXC11, HOXC13, HOXD10, HOXD11, HOXD13, HRAS, HRK, HSF1, HSP90AA1, HSP90AA4P, HSP90AB1, HSP90AB3P, HSP90B1, HSP90B2P, HSPA1A, HSPA1B, HSPA4, HSPB1, HSPB8, HUNK,
ICAM1, ID1, IDH1, IDH2, IFNA1, IFNA10, IFNA13, IFNA14, IFNA16, IFNA17, IFNA2, IFNA21, IFNA4, IFNA5, IFNA6, IFNA7, IFNA8, IFNB1, IFNG, IGF1R, IGFBP5, IKBKB, IKBKE, IKBKG, IKZF1,
IKZF3, IL17RD, IL1A, IL1B, IL1R1, IL1R2, IL1RAP, IL1RN, IL2, IL21R, IL2RA, IL3, IL6ST, ILK, ING1, INHBA, INPP4B, INPP5D, INSR, INSRR, IRAK1, IRAK2, IRAK3, IRAK4, IRF4,
IRS1, IRS2, ISG15, ITGA10, ITGA5, ITGA7, ITGAV, ITGB1, ITGB4, ITGB6, ITGB8, ITIH6, ITK, ITPR1, ITPR2, JAG1, JAG2, JAK1, JAK2, JAK3, JARID2, JAZF1, JUN, JUNB, JUND,
KALRN, KAT6A, KAT6B, KAT7, KCNH2, KCTD14, KDM5A, KDM6A, KDR, KDSR, KIAA1549, KIT, KLF6, KLK1, KLK7, KMT2A, KMT2C, KNL1, KRAS, KSR1, KSR2, KTN1, LAMA1, LAMP1, LASP1,
LATS1, LATS2, LCK, LCP1, LDHA, LDLR, LEMD1, LETM2, LGR5, LHFPL6, LIF, LIFR, LIMK1, LIMK2, LMNA, LMNB1, LMNB2, LMO1, LMO2, LMTK1, LMTK2, LMTK3, LNX2, LPP, LRGUK,
LRP1, LRP1B, LRP2, LRP6, LRRC2, LRRC7, LRRK1, LRRK2, LSP1, LTBR, LTK, LTO1, LYL1, LYN, LZTR1, MAF, MAFB, MAGEB16, MAK, MALT1, MAMDC4, MAML1, MAML2, MAML3, MAP2K1,
MAP2K2, MAP2K3, MAP2K4, MAP2K5, MAP2K6, MAP2K7, MAP3K1, MAP3K10, MAP3K11, MAP3K12, MAP3K13, MAP3K14, MAP3K19, MAP3K2, MAP3K3, MAP3K4, MAP3K5, MAP3K6, MAP3K7, MAP3K8, MAP3K9, MAP4K1, MAP4K2, MAP4K3, MAP4K4,
MAP4K5, MAPK1, MAPK10, MAPK11, MAPK12, MAPK13, MAPK14, MAPK15, MAPK3, MAPK4, MAPK6, MAPK7, MAPK8, MAPK8IP2, MAPK9, MAPKAPK2, MAPKAPK3, MAPKAPK5, MAPKBP1, MARK1, MARK2, MARK3, MARK4, MAST1, MAST2,
MAST3, MAST4, MASTL, MATK, MAX, MBIP, MCF2, MCL1, MCM3AP, MCM4, MDM2, MDM4, MECOM, MED13L, MEF2A, MELK, MEN1, MERTK, MET, MFSD2A, MGA, MIEN1, MIF, MINK1, MITF,
MKNK1, MKNK2, MKRN3, MLF1, MLH1, MLKL, MLLT1, MLLT10, MLLT11, MLLT3, MLLT6, MMP1, MMP2, MMP20, MMP8, MMP9, MN1, MNX1, MOK, MOS, MPL, MPPED2, MRE11, MRTFA, MSH2,
MSH3, MSH5, MSH6, MSI2, MSMB, MSN, MST1R, MTCL1, MTCP1, MTMR11, MTOR, MTUS2, MUC1, MUSK, MUTYH, MYB, MYBL2, MYCL, MYCLP1, MYCN, MYD88, MYH1, MYH10, MYH11, MYH9,
MYLK, MYLK2, MYLK3, MYLK4, MYO18B, MYO3A, MYO3B, MYT1, N4BP2, NACA, NAV3, NBN, NCAM1, NCAPD3, NCKIPSD, NCOA1, NCOA2, NCOA3, NCOA4, NEDD8, NEDD9, NEK1, NEK10, NEK11, NEK2,
NEK3, NEK4, NEK5, NEK6, NEK7, NEK8, NEK9, NEXMIF, NF1, NF2, NFATC1, NFIA, NFKB1, NFKB2, NFKBIA, NGF, NGFR, NIN, NIPBL, NKD2, NKX2-1, NLK, NLRP1, NLRP10, NLRP3,
NLRP6, NONO, NOS2, NOS3, NOTCH1, NOTCH2, NOTCH3, NOTCH4, NOVA1, NPAT, NPM1, NPR1, NPR2, NPRL2, NR1H2, NR1H3, NR2F1, NR3C1, NR4A3, NRAS, NRBP1, NRBP2, NRK, NSD1, NSD2,
NSD3, NTRK1, NTRK2, NTRK3, NTSR1, NUAK1, NUAK2, NUDT10, NUDT11, NUMA1, NUP133, NUP153, NUP210, NUP214, NUP98, NUTM1, NYNRIN, OBSCN, OLFM4, OLIG2, OMD, OMG, OR2L13, ORMDL3, OSR1,
OXSR1, P2RX7, P4HB, PAFAH1B2, PAK1, PAK2, PAK3, PAK4, PAK5, PAK6, PALB2, PAPPA, PARP1, PARP9, PASK, PATZ1, PAWR, PAX3, PAX5, PAX7, PAX8, PAXIP1, PBK, PBX1, PCDH15,
PCM1, PCNA, PCP4L1, PCSK7, PDCD1, PDCD11, PDE4DIP, PDGFA, PDGFB, PDGFRA, PDGFRB, PDIK1L, PDK1, PDK2, PDK3, PDK4, PDPK1, PDPK2P, PDZRN4, PER1, PEX5L, PGAP3, PGGT1B, PGR, PHF3,
PHIP, PHKG1, PHKG2, PHOX2B, PI4K2A, PI4K2B, PI4KA, PI4KB, PICALM, PIGU, PIK3C2A, PIK3C2B, PIK3C2G, PIK3C3, PIK3CA, PIK3CB, PIK3CD, PIK3CG, PIK3R1, PIK3R2, PIK3R4, PIKFYVE, PIM1, PIM2, PIM3,
PINK1, PIP4K2A, PIP4K2B, PIP4K2C, PIP5K1A, PIP5K1B, PIP5K1C, PIP5KL1, PKDCC, PKHD1, PKMYT1, PKN1, PKN2, PKN3, PLAG1, PLAT, PLCB2, PLCG1, PLCG2, PLD1, PLEKHA5, PLK1, PLK2, PLK3, PLK4,
PLPP5, PMAIP1, PML, PMS1, PMS2, PNCK, PNMT, PORCN, POU2AF1, POU5F1, POU5F1B, PPARA, PPARD, PPARG, PPARGC1A, PPM1E, PPP1R3A, PPP2CA, PPP3CA, PPP3CB, PPP3CC, PPP3R1, PPP3R2, PRCC, PRDM16,
PREX2, PRKAA1, PRKAA2, PRKACA, PRKACB, PRKAR1A, PRKAR1B, PRKCA, PRKCB, PRKCD, PRKCE, PRKCG, PRKCH, PRKCI, PRKCQ, PRKCZ, PRKD1, PRKD2, PRKD3, PRKDC, PRKG1, PRKG2, PRKX, PRKY, PRP4K,
PRRX1, PSEN1, PSEN2, PSENEN, PSIP1, PSKH1, PSMA4, PTCH1, PTCH2, PTEN, PTGS2, PTK2, PTK2B, PTK6, PTK7, PTPN1, PTPN11, PTPN22, PTPRC, PTPRD, PTPRT, PTPRU, PTTG1, PTTG2, PTTG3P,
PXDN, PXK, PXN, RAB15, RABEP1, RAC1, RAD21, RAD50, RAD51, RAD51B, RAF1, RAG1, RALA, RALB, RALBP1, RALGDS, RANBP17, RANBP9, RAP1GDS1, RAPGEF2, RARA, RARB, RARG, RASA1, RASA3,
RASGRF1, RASGRF2, RB1, RBBP8, RBL1, RBL2, RBM15, RBPJ, RCBTB2, RECQL4, REL, RELA, REM1, RET, RFC4, RGL1, RGL2, RGL3, RGS22, RHEB, RHOA, RHOH, RHPN2, RHPN2P1, RICTOR,
RIF1, RIMS2, RIOK1, RIOK2, RIOK3, RIPK1, RIPK2, RIPK3, RIPK4, RNASEL, RNF130, RNF213, ROBO1, ROBO2, ROCK1, ROCK2, ROR1, ROR2, ROS1, RPGRIP1, RPL22, RPN1, RPS6, RPS6KA1, RPS6KA2,
RPS6KA3, RPS6KA4, RPS6KA5, RPS6KA6, RPS6KB1, RPS6KB2, RPS6KC1, RPS6KL1, RPTOR, RRM2, RUNX1, RUNX1T1, RUNX2, RXRA, RYK, SACS, SBDS, SBK1, SBK2, SCARA5, SCD, SCRIB, SCYL1, SCYL2, SCYL3,
SDHB, SDHC, SDHD, SEMA3B, SEMA5B, SERPINA12, SERPINB1, SERPINB3, SERPINB4, SET, SETDB1, SETSIP, SFPQ, SGK1, SGK2, SGK3, SH3GL1, SHC1, SHH, SHISAL2A, SIK1, SIK2, SIK3, SIRAL2, SIRT1,
SIX4, SKIL, SKP2, SLC14A1, SLC22A15, SLC22A3, SLC29A1, SLC45A3, SLC60A1, SLC6A8, SLCO4A1, SLK, SMAD2, SMAD3, SMAD4, SMAD7, SMARCA4, SMARCB1, SMC2, SMG1, SMO, SMURF1, SMURF2, SNRK, SNX19,
SOCS1, SOCS3, SORL1, SOS1, SOST, SOX10, SOX11, SOX2, SP1, SP110, SP140, SP140L, SPEG, SPEN, SPP1, SPRY2, SPTAN1, SRC, SRF, SRMS, SRPK1, SRPK2, SRPK3, SRSF3, SS18,
SS18L1, SSU72, SSX1, SSX2, SSX2B, SSX3, SSX4, SSX4B, SSX5, SSX6P, SSX7, SSX8P, SSX9P, STAC2, STAG3, STAR, STARD3, STAT1, STAT3, STAT5A, STAT5B, STAT6, STIL, STK10, STK11,
STK16, STK17B, STK24, STK25, STK3, STK31, STK32A, STK32B, STK32C, STK33, STK35, STK36, STK38, STK38L, STK39, STK4, STK40, STKLD1, STRADA, STRADB, STRN4, STYK1, SUFU, SULF1, SULF2,
SUZ12, SYK, TAB1, TAB2, TACC3, TAF1, TAF15, TAF1L, TAL1, TAL2, TAOK1, TAOK2, TAOK3, TBK1, TBX18, TBX22, TCEA1, TCERG1L, TCF12, TCF21, TCF3, TCL1A, TEC, TEK, TENM1,
TERT, TESK1, TESK2, TET1, TET2, TEX14, TFDP1, TFDP3, TFE3, TFEB, TFG, TFPT, TFR2, TFRC, TG, TGFB1, TGFB2, TGFB3, TGFBR1, TGFBR2, TGS1, THBS3, THRAP3, THRSP, TIAM1,
TIE1, TIMP3, TLE1, TLK1, TLK2, TLN1, TLR3, TLR4, TLR7, TLR9, TLX1, TLX3, TMEM123, TMEM200A, TMEM74, TMPO, TMPRSS2, TNF, TNFAIP3, TNFRSF10A, TNFRSF10B, TNFRSF10C, TNFRSF10D, TNFRSF11B, TNFRSF12A,
TNFRSF13B, TNFRSF13C, TNFRSF17, TNFRSF18, TNFRSF1A, TNFRSF1B, TNFRSF4, TNFRSF8, TNFRSF9, TNFSF10, TNFSF11, TNIK, TNK1, TNK2, TNKS2, TNN, TNNI3K, TNRC6B, TOP1, TOP2A, TOP2B, TOPBP1, TOX, TOX3, TP53BP1,
TP53RK, TP63, TP73, TPH1, TPM3, TPM4, TPO, TPPP, TPR, TPTEP2-CSNK1E, TRADD, TRAF2, TRAF6, TRIB1, TRIB2, TRIB3, TRIM24, TRIM28, TRIM33, TRIM36, TRIM37, TRIM42, TRIM67, TRIO, TRIP11,
TRIP13, TRPM6, TRPM7, TRPM8, TRPS1, TRRAP, TSC1, TSC2, TSHR, TSSK1A, TSSK1B, TSSK2, TSSK3, TSSK4, TSSK6, TTBK1, TTBK2, TTK, TTL, TTN, TUFT1, TUSC2, TWF1, TWF2, TXK,
TYK2, TYRO3, UBE2O, UBE3B, UBR5, UHMK1, ULK1, ULK2, ULK3, ULK4, UNC13C, UNC79, URB2, VAV1, VCPIP1, VDAC1, VDR, VEGFA, VEGFC, VEGFD, VHL, VPS13B, VRK1, VRK2, VRK3,
WAS, WBP4, WDHD1, WEE1, WEE2, WHR1, WIF1, WLS, WNK1, WNK2, WNK3, WNK4, WNT1, WRN, WT1, XIAP, XPA, XPC, XPO4, XPO5, YAP1, YES1, YWHAH, YWHAQ, ZAP70,
ZBTB16, ZFYVE9, ZMYM2, ZMYND10, ZNF217, ZNF384, ZNF423, ZNF521, ZNF608, ZNF668

Study: PMC6520398
